Organism: Homo sapiens
Source: Harmonizome dataset GAD Gene-Disease Associations
Set type: disease
Association: gene-disease associations curated from genetic association studies
Measurement: genetic association by data aggregation from genome-wide association and other genetic association studies

Genes (157):
ABHD12B, ACTA2, ACYP2, ADAMTS20, ADRB1, AGPAT5, AGTR1, ALK, ANKRD33B, ANTXR1, ARHGAP10, ARHGEF3, ARMC3, ARRB1, ATP8A1, BRD2, C10orf55, C15orf32, CA10, CACNA2D4, CACNB2, CADM2, CDH4, CHD6, CHST9,
CLMN, CMYA5, CNTN5, CNTNAP2, COL25A1, CPQ, CSMD1, CTNNA2, CXCL9, CYFIP2, CYP11B2, DCLK1, DLG2, DOCK4, DPP6, DST, EBF1, EFNA5, EHD4, ELAVL2, ELMO1, EML6, FABP7, FADS1, FAM149B1,
FAS, FAXC, FBXL17, FBXO15, FNDC9, GABRR1, GALNT17, GRM5, HEATR1, HS3ST4, ITPR2, KCNJ6, KCNMA1, KIAA1549L, KLHL1, KLHL21, LAMA1, LAMB1, LDAH, LGALS4, LINC02897, LINGO2, LNPK, LPCAT4, LUZP6,
MAGI1, MAML2, MAP2, MAP3K5, MAPK1, MBD5, MCPH1, MGAT4C, MORF4L1, MTPN, MYH6, NCALD, NCEH1, NCOA1, NFIA, NKAIN2, OPCML, OSBP2, P2RX7, PADI3, PAG1, PARP12, PDE3A, PIEZO2, PIGQ,
PIP5K1B, PPM1H, PPP2R2B, PRKG1, PTK2, PTPRG, RAB40C, RAD51B, RALYL, RASGRF1, RASSF3, RBPMS, RNLS, ROS1, RSL24D1P11, SERPINB11, SGCZ, SLC12A9, SLC24A3, SLC35F1, SLC35F3, SLC38A8, SLC5A7, SMAD3, SRGAP2,
SRRT, SSUH2, ST8SIA2, SULT2A1, TCF7L1, TCL6, TEK, TENM4, TGFB2, THSD7B, TK1, TMEM131, TMEM135, TMEM232, TMEM44, TMEM87B, TNFRSF10D, TP73, TRIM67, TRPM5, TSHZ2, TTN, UBE3A, UFSP1, VPREB1,
VWA3B, WDR86, XIRP2, YWHAQ, ZFPM2, ZNF385D, ZNF516

Set: heart rate
The number of times the HEART VENTRICLES contract per unit of time, usually per minute. (Experimental Factor Ontology, EFO_0004326)
